GO term: negative regulation of sprouting angiogenesis
Species: Mus musculus
Database: Gene Ontology annotations
Description: Any process that stops, prevents or reduces the frequency, rate or extent of sprouting angiogenesis.
Identifier: GO:1903671
Synonyms: down regulation of sprouting angiogenesis; down-regulation of sprouting angiogenesis; downregulation of sprouting angiogenesis
Parent terms: is a negative regulation of angiogenesis; is a regulation of sprouting angiogenesis
Regulates: negatively regulates sprouting angiogenesis
Child terms with annotated genes: negative regulation of cell adhesion involved in sprouting angiogenesis (1)
Aspect: biological process
Evidence codes: IEA electronic annotation; IMP mutant phenotype; ISO sequence orthology; ISS sequence or structural similarity

Genes annotated directly (5):
- Adamts9 (ADAM metallopeptidase with thrombospondin type 1 motif 9): involved in, IMP (occurs in brain microvascular endothelial cell) PMID:20093484
- Alox5 (arachidonate 5-lipoxygenase): involved in, IMP PMID:21307302
- Stard13 (StAR related lipid transfer domain containing 13): acts upstream of or within, IMP PMID:20208559
- Synj2bp (synaptojanin 2 binding protein): involved in, ISS; IEA; ISO
- Zfp354c (zinc finger protein 354C): involved in, ISS; IEA; ISO

Genes annotated directly: involved in, IEA; ISO (5):
Pik3cb Epn1 Epn2 E2f2 Klf2

Genes annotated directly: involved in, ISO (5):
Creb3l1, Flt1, Sema6a, Sh2b3, Thbs1
